Organism: Mus musculus
Source: Enrichr library ESCAPE
Set type: gene sets from embryonic stem cell studies: binding targets, perturbation responses, interactions and screen hits
Resource: http://www.maayanlab.net/ESCAPE/

Up-regulated or higher (177):
Slc46a3, Clic1, Hes1, Tgfbi, Mme, Zfp423, Ctsc, Atp2a3, Lgals3, Rras, Igfbp2, Pdyn, Pbx2, Aire, Clcnkb, Gstt1, Nxt2, Pfkp, Hap1, Gng2, Serpinb6c, Satb1, Timm21, Mia, Slc1a3,
Tuba3b, Col4a2, Csnk1e, Ppp1r14d, Fzd10, Ccdc68, Emp1, Acot1, Tgm2, H1f0, Ampd1, Klk1b1, Rab33a, Retreg1, Lefty2, Myo1f, Ppp1r3c, Dis3l, Cldn6, Rab11fip5, Sema4a, Mtfr1l, Rab3a, Klk1b5, Adam23,
Cox6b2, Akr1b8, Oxct1, Rbm44, Gpx7, Clip4, Armcx2, Crabp1, Whrn, Aldh1b1, Kdelr3, Vegfc, Ppp1r1a, Cldn4, LOC100045877, Fam114a1, Anxa2, Smtnl2, Calca, Dkk3, Pgm2, Spint2, Fxyd5, Nqo2, Ahnak,
Bdh2, Ovgp1, Tle5, Camk2n1, Mxra8, Khdc3, Acaa2, Sgpp1, Igfbp4, Epb41l1, Pkp2, Igsf21, Rusc2, Psma1, Pepf, Tubb2b, Clgn, Ly6g6d, Acp6, Sh3gl2, Klk1b4, Acsl6, Cth, Kdm6b, Mical1,
Jakmip1, Slco4a1, H2-Ab1, Fxyd6, Tbc1d10c, Zmat4, Krt23, Plpp3, Marcks, Gng13, Dab1, Klhl9, Plxdc1, Ttc29, Agps, Tpi1, Ano9, Ddah2, Zfhx2, Hsd17b11, Crxos, Ca12, Sertad4, Ooep, Epb41l3,
Bmf, Ctps2, Itm2a, Ppp2r5e, Copz2, Atp1b1, Pcca, LOC100046802, Crtac1, Thy1, Slc11a1, Vegfa, Pxylp1, Pnma2, Pcolce, Prss35, Adss1, Armcx3, Chrna9, Cdc42ep2, Prex1, Myo1g, Tbx3, Gmfg, Cmtm8,
Manba, Cobl, Dhrs7, Moxd1, LOC100044257, Ube2n, Cacna1h, Kank4, Gask1b, Drc3, Spint1, Ell3, Mmd, Mapt, Gm2a, Nt5e, Pitx2, Epdr1, Aqp11, Plpbp, Fa2h, Emp2, Metrn, Notch4, Calb2,
Ddc, Ttpa

Down-regulated or lower (114):
- Adrb2 (adrenergic receptor, beta 2)
- AF067061
- Alox5ap (arachidonate 5-lipoxygenase activating protein)
- Ate1 (arginyltransferase 1)
- AU018829
- BB287469
- BC061212
- BC080695
- Bcor (BCL6 interacting corepressor)
- Btbd3 (BTB domain containing 3)
- Ccl3 (C-C motif chemokine ligand 3)
- Ccn2 (cellular communication network factor 2)
- Ccno (cyclin O)
- Cdk5r1 (cyclin dependent kinase 5, regulatory subunit 1)
- Chrm3 (cholinergic receptor, muscarinic 3, cardiac)
- CLCA4
- Commd3 (COMM domain containing 3)
- Cpsf4l (cleavage and polyadenylation specific factor 4-like)
- Csrnp1 (cysteine-serine-rich nuclear protein 1)
- D630023F18Rik (RIKEN cDNA D630023F18 gene)
- Dmkn (dermokine)
- Dppa3 (developmental pluripotency-associated 3)
- Dusp4 (dual specificity phosphatase 4)
- Efhd1 (EF hand domain containing 1)
- Ephx1 (epoxide hydrolase 1, microsomal)
- Ercc4 (excision repair cross-complementing rodent repair deficiency, complementation group 4)
- Ercc5 (excision repair cross-complementing rodent repair deficiency, complementation group 5)
- Esrp1 (epithelial splicing regulatory protein 1)
- Eya3 (EYA transcriptional coactivator and phosphatase 3)
- Gadd45g (growth arrest and DNA-damage-inducible 45 gamma)
- Gata2 (GATA binding protein 2)
- Gbx2 (gastrulation brain homeobox 2)
- Glrx2 (glutaredoxin 2)
- GM11237
- Gm7247 (predicted gene 7247)
- Gna14 (guanine nucleotide binding protein, alpha 14)
- Got1l1 (glutamic-oxaloacetic transaminase 1-like 1)
- Gpat3 (glycerol-3-phosphate acyltransferase 3)
- Gpx3 (glutathione peroxidase 3)
- H4c17 (H4 clustered histone 17)
- H4c6 (H4 clustered histone 6)
- Heca (hdc homolog, cell cycle regulator)
- Hmgxb4 (HMG box domain containing 4)
- Hr (Hr, lysine demethylase and nuclear receptor corepressor)
- Htatip2 (HIV-1 Tat interactive protein 2)
- Id1 (inhibitor of DNA binding 1, HLH protein)
- Id2 (inhibitor of DNA binding 2)
- Itgb4 (integrin beta 4)
- Klhl25 (kelch-like 25)
- Krtdap (keratinocyte differentiation associated protein)
- Lgals6 (lectin, galactose binding, soluble 6)
- Lhfpl2 (lipoma HMGIC fusion partner-like 2)
- Lman2l (lectin, mannose-binding 2-like)
- LOC625360
- LOC639910
- Lrrc15 (leucine rich repeat containing 15)
- Map3k6 (mitogen-activated protein kinase kinase kinase 6)
- Matn1 (matrilin 1, cartilage matrix protein)
- Mlec (malectin)
- Mnmip1 (manchette microtubule inner protein 1)
- Mobp (myelin-associated oligodendrocytic basic protein)
- Mon1b (MON1 homolog B, secretory traffciking associated)
- Ms4a10 (membrane-spanning 4-domains, subfamily A, member 10)
- Msantd5f1 (Myb/SANT DNA binding domain containing 5 family member 1)
- Mtfmt (mitochondrial methionyl-tRNA formyltransferase)
- Napa (N-ethylmaleimide sensitive fusion protein attachment protein alpha)
- Pdlim3 (PDZ and LIM domain 3)
- Pdpn (podoplanin)
- Phf11c (PHD finger protein 11C)
- Pls3 (plastin 3 (T-isoform))
- Pmm2 (phosphomannomutase 2)
- Pramel17 (PRAME like 17)
- Pramel31 (PRAME like 31)
- Pramel39-ps (PRAME like 39, pseudogene)
- Prex2 (phosphatidylinositol-3,4,5-trisphosphate-dependent Rac exchange factor 2)
- Prickle1 (prickle planar cell polarity protein 1)
- Prlr (prolactin receptor)
- Pts (6-pyruvoyl-tetrahydropterin synthase)
- Reln (reelin)
- Rnf135 (ring finger protein 135)
- Rragd (Ras-related GTP binding D)
- Rxra (retinoid X receptor alpha)
- S100a13 (S100 calcium binding protein A13)
- Scmh1 (Scm polycomb group homolog 1)
- Senp7 (SUMO1/sentrin specific peptidase 7)
- Sp5 (trans-acting transcription factor 5)
- Slc23a3 (solute carrier family 23 (nucleobase transporters), member 3)
- Slc5a4b (solute carrier family 5 (neutral amino acid transporters, system A), member 4b)
- Slc7a9 (solute carrier family 7 (cationic amino acid transporter, y+ system), member 9)
- Sox21 (SRY (sex determining region Y)-box 21)
- Spon2 (spondin 2, extracellular matrix protein)
- Stmn3 (stathmin-like 3)
- Tcf3 (transcription factor 3)
- Tcstv1a (2 cell stage variable group member 1A)
- Tcstv3 (2 cell stage variable group member 3)
- Tcstv5a (Tcstv family member 5A)
- Tcstv6a (Tcstv family member 6A)
- Tdpoz2 (TD and POZ domain containing 2)
- Tdpoz3 (TD and POZ domain containing 3)
- Tdpoz4 (TD and POZ domain containing 4)
- Tfap2c (transcription factor AP-2, gamma)
- Tmem92 (transmembrane protein 92)
- Tnfrsf10b (tumor necrosis factor receptor superfamily, member 10b)
- Tpo (thyroid peroxidase)
- Trnp1 (TMF1-regulated nuclear protein 1)
- Ubfd1 (ubiquitin family domain containing 1)
- Ubxn8 (UBX domain protein 8)
- Wdr27 (WD repeat domain 27)
- Zbtb21 (zinc finger and BTB domain containing 21)
- Zdhhc3 (zinc finger, DHHC domain containing 3)
- Zfp352 (zinc finger protein 352)
- Zfp809 (zinc finger protein 809)
- Zgpat (zinc finger, CCCH-type with G patch domain)
- Zscan4c (zinc finger and SCAN domain containing 4C)

Set: TBX3-20139965
Study: PMID:20139965
